protein phosphorylation
Candida parapsilosis CDC317, Gene Ontology annotations

The process of introducing a phosphate group on to a protein.

Identifier: GO:0006468
Synonyms: protein amino acid phosphorylation
Parent terms: is a phosphorylation; is a protein modification process
Child terms with annotated genes: regulation of translational initiation by eIF2 alpha phosphorylation (1)
Aspect: biological process
Evidence codes: IEA electronic annotation

Genes annotated directly: acts upstream of or within, IEA (94):
AKL1, ATG1, BCK1, BUB1, CAK1, CBK1, CDC15, CDC28, CDC5, CEK1, CEK2, CHK1, CKA1, CKA2, CLA4, CMK1, CPAR2_103760, CPAR2_105560, CPAR2_107760, CPAR2_108840, CPAR2_205070, CPAR2_207040, CPAR2_207170, CPAR2_207500, CPAR2_208870,
CPAR2_211130, CPAR2_211240, CPAR2_212760, CPAR2_301160, CPAR2_301780, CPAR2_302540, CPAR2_401830, CPAR2_404320, CPAR2_405120, CPAR2_405710, CPAR2_406290, CPAR2_407630, CPAR2_502490, CPAR2_503020, CPAR2_602180, CPAR2_602210, CPAR2_700710, CPAR2_701900, CPAR2_702870, CPAR2_801360, CPAR2_804940, CPAR2_806480, CRK1, CSK1, DBF2,
DUN1, FUN31, GCN2, GIN4, HOG1, HRK1, HSL1, HST7, IME2, IPL1, IRE1, KIC1, KIN2, KIN3, KNS1, KSP1, MKC1, MKK2, MPS1, NPR1, PAN3, PBS2, PHO85, PKC1, PKH3,
PRK1, PRR2, PTK2, RAD53, RCK2, RIM15, RIO2, SCH9, SHA3, SNF1, SSK2, SSN3, STE11, SWE1, TPK1, TPK2, VPS15, YAK1, YCK2
